leukodystrophy
Homo sapiens, Harmonizome dataset DISEASES Text-mining Gene-Disease Association Evidence Scores

A cerebral degeneration characterized by dysfunction of the white matter of the brain. (Human Disease Ontology, DOID_10579)

Set type: disease
Association: gene-disease associations from automated text-mining of biomedical literature
Measurement: association by text-mining

Genes (540):
NOTCH3, NOTCH4, ARSA, GALC, ASPA, ABCD1, PLP1, SLC25A17, ABCD2, BCHE, ABCD3, ARSH, LMNB1, GJC2, SNCB, ELOVL1, GFAP, MLC1, HSD17B4, TREX1, SLC27A2, PEX1, CRYAB, PSAP, ACSBG1,
ADAMTS2, SNCA, POLR3A, ABCD4, ACOX1, FA2H, MAPT, HEPACAM, APOE, IGKV1-17, ACHE, ARSD, LRRK2, SNCAIP, PEX6, GBA1, GLB1, GNPAT, SNCG, PEX13, EIF2B2, PEX2, ARSL, POLR3B, CAT,
POLD1, HEXA, ARSB, MBP, EIF2B5, PEX12, NOTCH1, PEX3, NDUFB11, TH, CFAP90, PEX26, PEX5, POMC, CHAT, SUMF1, TPPP, DES, MAG, REN, GAA, ACSBG2, COLQ, PEX10, UBB,
RBPJ, M6PR, UBC, RPS27A, SGSH, PHYH, JAG1, C11orf58, EIF2B1, GRN, BCAP31, SOX10, PIPOX, CBS, ST14, SCP2, CSF1R, PSEN1, MAL, SMUG1, PLXNB3, CHMP2B, SURF1, ACAA1, SYP,
ATP13A2, SLC18A2, GAL3ST1, AARS2, SDHAF1, TARDBP, AIMP1, HYCC1, KCNMB2, SKAP2, COL4A1, GPM6B, AMN1, SLC17A5, NDUFV1, PEX14, CHRNA4, MARCHF3, STS, PRKN, POFUT1, CNP, RAB9B, MESP2, PSEN2,
DLL3, MAP9, TRIM9, DNAH8, HSPA4, IFT122, ACAA2, C9orf72, KLK6, HCRT, PLLP, EIF2B3, HAO2, CYP4F2, LAMA2, AKAP5, SLC27A4, IL1RAPL2, SRPK3, ALDOA, HAO1, COX10, UBL4A, YWHAQ, NXF3,
L1CAM, SOD2, SYNC, FUS, MTR, DARS2, NPPA, PRKAR2A, SDF2, YY1, PLK2, CACNB3, PRNP, EXO1, IDS, PMVK, AIF1, GAN, BCS1L, TMEM106B, PDE4D, MGAT2, ZRANB2, BOLA3, KCNA3,
SLC16A2, MAN1B1, EHHADH, SLC1A6, ZCWPW1, MAOA, ABCA4, GLDC, HTRA1, SSR4, TMLHE, LAMP2, OXSM, SEPTIN8, KCNJ13, RPH3A, MGRN1, CYP2D6, COASY, APP, NR3C2, GPR65, CASP3, OSTM1, CTSD,
FABP3, GAPDH, COPS2, CTSA, CD34, SDHA, UBQLN2, MPEG1, ATP1A2, MAP1B, SOAT1, NXF5, JAG2, ALDOB, BDNF, ATG10, CHCHD4, RAB5B, FRRS1L, CSNK1D, CYP2D7, AGGF1, PEX7, GFM1, ABCA8,
ZNF202, CTC1, COX15, OLIG2, VAMP2, MKRN3, PSMC1, SCO2, PORCN, HSH2D, HTRA2, PDGFRB, MAOB, PDHB, EIF3E, SLC6A3, CST3, MID1, CHRFAM7A, GJB1, RNF19A, FTL, FTH1, HDAC6, CA2,
DYNC2H1, UBE2S, SLC75A1, DLL1, NR0B1, MAP3K10, GLMN, MOG, ETFB, SLC27A5, SLC17A3, FUBP1, CD68, MYL11, GEN1, ABCB6, ABCA7, CYP21A2, BSND, EIF4G1, CLSTN1, GABRA3, CA13, GCDH, ALDH3A2,
SAMD9, RABAC1, PEX16, SLC6A4, KRT31, VCP, G6PD, GJC3, UBE2K, ATF4, ACO2, COMT, ST8SIA4, SAR1B, DECR1, NXF2B, NXF2, CASS4, SMG1, TNF, NPAS4, INCENP, EDNRB, GLRX5, NOS2,
AGXT, PTGDS, PRAMEF20, MAP4, CHIT1, GBE1, GRK2, SELENOW, CA1, MFSD8, ATP10A, SDHAF2, PVALB, MRI1, NOTCH2, BDH1, GSTA3, MAP1A, GSTA2, NOTCH2NLA, PSMA7, GSTA4, ALLC, AGA, GSTA1,
LIAS, SPAG9, HTT, DRD2, MYL12B, SEPTIN5, ACTB, STX6, PSMD9, ABCG4, HMGCS1, MCF2, UCHL3, MS4A6A, C19orf12, S100B, GCSH, MOBP, HSPA8, HEY1, MTHFR, JUN, PPIF, ACE, PLCB1,
SOX2, PDCD10, PINK1, PXT1, SHD, HOXB4, KIF11, SMPD1, SYNM, MAP3K13, RASGRF1, BFSP2, MAP3K12, NLGN3, ACSS2, TSPAN7, ASMT, MALL, PMP22, OLIG1, GRM3, CHRM1, KLF4, NIPA1, GCLM,
SLC1A2, MYO5A, HGFAC, ASL, COL4A5, FLOT2, PLA2G10, DNM2, PCYT1A, CLDN11, GABRB3, ALDH5A1, NRTN, ACP2, IGF2R, NDN, FOLH1, ENGASE, POU3F4, MVK, CDIPT, PLA2G2A, CCDC62, PKLR, MVD,
CASP6, HMGCS2, GFER, CLN5, DNAJB1, LDHB, BTK, AZGP1, AGL, IDH3G, PDZD4, STIP1, MCOLN1, SRRM2, PTTG1, BRCA1, ESRRG, SPR, CRYAA, CUTA, CRB1, HEXB, PAF1, GM2A, RICTOR,
FDPS, FBN1, SREBF2, PKM, GNE, S1PR3, LHX4, TET1, PPT1, SREBF1, CASP14, NDUFB8, TAT, SMPD2, TMEM245, RPS19, GNS, PLA2G1B, KRIT1, AGTR1, MYO7A, TMEM54, ICAM3, MDH2, SOX18,
F2RL1, PTS, GAD1, ERCC6L, EDN1, TAGLN, BBS2, TYROBP, ABCA2, MCM5, LGALS4, SCD, F8, CEBPD, MTOR, DLD, PPARA, ACADVL, FDX1, AMACR, NR1I2, HSPD1, PGK1, HEYL, SUMF2,
MARCHF7, HADHA, RELN, HMGCR, GLS, CD1D, BCKDHB, SZRD1, PTPN1, HSD3B1, ETFA, SLC6A7, SOX3, ADH5, MAP1LC3B, CDC20, CACNA1A, WWOX, UGCG, FOSL1, GHR, DST, HESX1, LDHAL6A, PEX19,
MC2R, ACLY, PLA2G4A, IDUA, NME3, ITGAX, NFE2L2, AOC2, ARHGEF12, DICER1, GALNS, LOXL2, PGRMC1, GSR, HEY2, NR0B2, GLUL, MX2, THBS2, ASPH, SLC25A20, MMP11, EEF1A1P6, APOC3, DAO,
CLN3, FOXC2, DHX9, LATS1, KRT14, ACSL1, FDFT1, MPIG6B, MATK, PTPRN, XBP1, PLOD1, LAX1, TRPA1, LTA
